Organism: Mus musculus
Source: Mouse Genome Informatics, Mammalian Phenotype annotations of single-gene genotypes

Genes whose perturbation gives this phenotype (1):
- Lrp2 (low density lipoprotein receptor-related protein 2): Lrp2<tm1Her>/Lrp2<tm1Her> PMID:16143106

Phenotype: vaginal septum
a longitudinal or transverse congenital partition within the muscular canal extending from outside of the body to the cervix; usually caused by incomplete fusion of the Mullerian ducts in embryogenesis
Identifier: MP:0009708
Synonyms: vaginal septa
Parent terms: is a vagina atresia
